Organism: Homo sapiens
Source: Probes & Drugs

Targets (6):
- PDE4A (phosphodiesterase 4A): biochemical pActivity 5.46
- PDE4B (phosphodiesterase 4B): biochemical pActivity 5.46
- PDE4C (phosphodiesterase 4C): biochemical pActivity 5.46
- PDE4D (phosphodiesterase 4D): biochemical pActivity 5.46
- PDE7A (phosphodiesterase 7A): biochemical pActivity 6.29
- PDE7B (phosphodiesterase 7B): biochemical pActivity 6.29

Compound: PD004289
